Organism: Homo sapiens
Source: ChEA3 tissue library, adipose
Content: genes co-expressed with the factor in samples of this tissue

Co-expressed genes (300):
NR2C2, ZNF33A, N4BP2L2, SENP6, DENND11, PCF11, OGT, DDX17, ZC3H11A, REV1, ELK4, YTHDC2, ZDHHC21, MYSM1, ANGEL2, ZBTB44, SCAF11, ZNF621, ATG2B, DMTF1, ZNF107, ZMYM6, SMAD4, ZNF736, ZNF84,
RBBP6, KDM7A, MAP3K2, ITSN2, TRIM33, CCNT2, CCDC186, RASA2, ZNF224, NSD3, SLK, RBM26, NKTR, OGA, PIKFYVE, MGAT4A, BCLAF1, ZNF24, ABCA5, XRN1, RESF1, KRIT1, ZKSCAN8, TACC1, SMC5,
PELI2, BTAF1, ALG10B, TASOR, RELCH, GPCPD1, DOCK8, LYST, INPP4A, MIS18BP1, THUMPD1, CNOT6L, MON2, ZNF207, HECA, PIAS1, SF3B1, PARP8, SYNJ1, SENP7, ELF2, BICRAL, GIT2, TRMT10B, PPP4R1L,
DICER1, NAA16, CDS2, SLC35A3, ALG13, ELF1, WSB1, HYCC2, AGO4, EML4, CEP135, ALPK1, SGK3, SECISBP2, CEP57, RBM39, SFPQ, ZNF292, PNISR, RP11-488L18.4, LUC7L2, TCF4, GPRIN3, CEP162, DGKE,
PRP4K, PKN2, MARCHF1, AKAP11, ABLIM1, KANSL1L, PCMTD1, MDM4, MBTD1, BRWD3, SETD7, SPAG9, KDM3A, ESYT2, RNPC3, CLASP2, KLF3, CEP120, ZNF326, TNKS2, ZNF451, PAXBP1, MKLN1, MARCHF6, AGTPBP1,
DCP2, ZFC3H1, WDFY2, ZNF441, TENT2, ARHGAP21, USPL1, TARBP1, ABCA9, PCM1, CREBRF, TENM1, BNIP2, CCDC14, DPP8, CNTRL, SP1, SPATA13, FNBP4, TPR, STAG1, CCDC39, PRKAA1, SETX, PHC3,
ARHGEF12, ZMAT1, ZNF514, LRCH1, PIK3CG, RIF1, ZDHHC17, TTC14, SRSF11, HIPK3, OTUD4, MED13L, ICE1, SH3D19, CLEC2D, HP1BP3, CPSF6, PPM1A, APPL1, TNRC6A, FOXJ3, COL25A1, NPHP3, CELF2, FRYL,
FIGN, RBL2, CD2AP, BRAF, DHX36, FYRD1, ZBTB34, PREX2, POU2F1, SIDT1, CEP95, NCOA7, STARD9, ARHGAP29, EPB41L2, KLHL3, VPS13A, TEAD1, BLTP1, THOC1, KLF8, WHAMMP2, ST8SIA4, INO80D, ATG14,
KLHL24, FCHO2, GPBP1L1, ABCA10, FHIP2A, TTC17, PROX2, RCOR3, ZNF680, PPWD1, VPS13C, ZNF160, EPS15, SAMD8, CFLAR, ZNF431, RNF19A, U2SURP, SMARCA2, TCERG1, CEP126, LIFR, JAK2, KBTBD2, JMJD1C,
ARID4A, PLEKHH2, DGKH, ZNF841, ZFP14, ZNF507, DDR2, LAX1, DOCK4, CTD-2245F17.3, AHCTF1, POLI, IKZF5, ARHGAP15, TIA1, ZNF704, ANAPC4, NCBP3, PPP4R3B, TMOD2, G2E3, HNRNPH1, PJA2, UBR5, ZNF780B,
C9orf72, RMND5A, SREK1, PIK3C2A, MFSD8, RGL4, KDM3B, TRAF5, NPAT, DNAJB14, SASH1, RNF38, ATP8A1, TEP1, FMNL2, CARD8, DDX6, RNF180, RGPD6, FBXO38, MCTP1, GPRASP1, CTDSPL2, RAB3GAP2, RABGAP1L,
ITGA1, AFTPH, RB1CC1, BTBD8, PAPOLA, OFD1, TRMT13, GOLGA4, CNTNAP3B, MASP2, RCSD1, ABCA8, PDS5A, CCDC66, BRWD1, CPNE8, FOXN2, LRRK2, DCUN1D4, GVINP1, TMEM106B, KIDINS220, ANKRD12, TAB2, KTN1

Transcription factor: ZNF655 (zinc finger protein 655)
